# BT-549

Organism: Homo sapiens
Source: Harmonizome dataset COSMIC Cell Line Gene Mutation Profiles
Set type: cell line
Association: gene-cell line associations by mutation of gene in cell line
Measurement: gene mutation by data aggregation

Genes (277):
HNRNPU, GPR101, CD109, KCNJ1, ATP6V1H, DEFB4A, CPSF6, NEFM, CRTC2, PCDHB1, TBC1D19, ZFHX4, ARRDC5, COL3A1, MAN2A1, MRTFB, ITGA10, TMEM131, IL18BP, BCL2L1, LMNB1, SETBP1, BUB1B, PTH2, DDX46,
LHFPL3, SPART, PCM1, B4GALNT4, FRY, PTPRJ, DGAT2, GNPTAB, ZSCAN12, CLCC1, FRMPD1, OR5T3, MASP2, CSDE1, RNF213, PIGB, PLD5, NPFFR2, FAM199X, CADPS2, ZNF598, C9, SNAI1, KPNA6, GUK1,
VOPP1, RGS7, AGRP, FUCA2, PTPRT, FIBP, GPR158, SEMA5B, GLYCTK, HCN1, TEX15, ELAPOR1, OR2T33, BMAL2, APOL4, RBMS1, MTREX, MACF1, TRIO, FLNC, WSB1, ERICH6B, UBA2, TRIOBP, LAMB3,
OSBPL6, CD14, MED12L, CLRN2, STPG1, PCBP4, PSKH2, RGS3, MACO1, ARAP1, FANCL, KCTD4, PRKCZ, INPP5E, COBL, PLEKHG4, SMURF1, ABCC9, ANKRD18A, PXDN, DOT1L, TP53, GK5, NEXMIF, ZMYM4,
LAMB4, CYP11B1, NOTCH2, NUP155, LRRIQ3, LTV1, DNAH10, ADGRB2, FASTK, STIM2, TREML4, MAGEB2, TLR8, KANK1, MYO7A, ZNF215, SYTL2, AIP, BDP1, ERAP2, EIF2B3, IFNA21, SERPINB8, FGFR1, DCTN1,
LPA, COL14A1, C1QTNF3, DOCK3, PIGW, MAP4K4, CYLD, AGBL1, SYNPO2, H2AC15, KRT79, USP41P, LANCL1, CSMD2, ANO8, UGT2B15, MID1, LAMB2, EXPH5, TRPV6, GPR63, AMELX, CDK14, GAB1, SLA,
KDM4B, SNCAIP, CHD1L, LAMA1, ZNF629, STK10, SMAP1, PKHD1, NETO1, DNAH1, SMPD4, NCOA3, GALNT18, MSRA, MRPL49, PIGR, PTEN, PKHD1L1, ZFP41, SMARCE1, APLN, SEMA3G, NCOA4, ZNF43, RTKN,
ZNF292, YARS2, FCGR2B, CFAP46, HLA-C, RFPL4B, GOLGA6C, ITIH6, USP8, GPR155, TEKT4, MUTYH, KAT5, BEX2, ASPN, COL6A1, IRF9, FKBP6, SLC16A9, PTPRD, LOC541473, DNAH8, USP6NL, PCDH11X, ABHD12B,
KIAA0825, TTN, OR52M1, HUWE1, KLRC3, TRIM16, AHCY, ARAP3, LAMB1, RPL29P12, ZNF611, CFAP52, TYW2, CELSR3, SLC9A3, METTL3, LMOD1, SERPINB10, CLTC, OR5B2, SCFD1, VIRMA, SFSWAP, KIAA1549, TNK2,
RHPN2, DNAJC5, GK2, USH2A, GPR52, THSD7B, GJB7, VPS18, PCDHA11, ABR, MAP3K15, UBE4B, ATP9B, BPIFB2, SPATA2, SYTL1, HERC1, PCDHGA9, RCL1, CCDC81, COL15A1, GABRR3, TLR4, WDFY4, PDE4DIP,
OR2T3, POLQ, MUC4, HSPD1, SETX, HM13, DYTN, TNXB, NCAPD3, SLC22A12, DYNC2H1, TRIM42, NPC1L1, TAF1L, SLC13A3, FLII, GMPR, PRPF3, KCNH4, SGCZ, SLC29A4, DST, KRTAP5-4, ZPBP, MYOF,
SLC25A48, SLC36A3
